Organism: Homo sapiens
Source: Harmonizome dataset DisGeNET Gene-Phenotype Associations
Set type: phenotype
Association: gene-phenotype associations curated from genetic association studies
Measurement: genetic association by data aggregation from genome-wide association and other genetic association studies

Genes (21):
- KISS1R (KISS1 receptor)
- TAC3 (tachykinin precursor 3)
- ANOS1 (anosmin 1)
- TACR3 (tachykinin receptor 3)
- DUSP6 (dual specificity phosphatase 6)
- GNRH1 (gonadotropin releasing hormone 1)
- FGF17 (fibroblast growth factor 17)
- PROKR2 (prokineticin receptor 2)
- GNRHR (gonadotropin releasing hormone receptor)
- TUBB4A (tubulin beta 4A class IVa)
- CYP19A1 (cytochrome P450 family 19 subfamily A member 1)
- PROK2 (prokineticin 2)
- FGF8 (fibroblast growth factor 8)
- FGFR1 (fibroblast growth factor receptor 1)
- NSMF (NMDA receptor synaptonuclear signaling and neuronal migration factor)
- CHD7 (chromodomain helicase DNA binding protein 7)
- SPRY4 (sprouty RTK signaling antagonist 4)
- WDR11 (WD repeat domain 11)
- HS6ST1 (heparan sulfate 6-O-sulfotransferase 1)
- ESR2 (estrogen receptor 2)
- KISS1 (KiSS-1 metastasis suppressor)

Gene list: Eunuchoid Habitus
A body habitus that is tall, slim and underweight, with long legs and long arms (i.e., arm span exceeds height by 5 cm or more). (Human Phenotype Ontology, HP_0003782)
Link: https://www.disgenet.org/browser/0/1/0/C4025569
